# GO0036033 mediator complex binding

Organism: Mus musculus
Source: miEAA, miRWalk GO mature

microRNAs (1):
- mmu-miR-146a-5p
